Organism: Rattus norvegicus
Source: Alliance of Genome Resources disease annotations
Evidence codes: IDA direct assay; IEA electronic annotation; IEP expression pattern; IMP mutant phenotype

Associated genes (156):
- Cyp2e1 (cytochrome P450, family 2, subfamily e, polypeptide 1): marker, IEP PMID:20595028
- Gria1: implicated via orthology, IEA based on glr-1 (Cel)
- Brsk2: implicated via orthology, IEA based on sad-1 (Cel)
- Mfn2: marker, IEP PMID:22244747
- Mc4r: implicated, IMP PMID:18499089
- Hipk4: implicated via orthology, IEA based on hpk-1 (Cel)
- Gata1: marker, IEP PMID:22885997 | implicated via orthology, IEA based on GATA1 (Hsa)
- Pawr: marker, IEP PMID:21596067
- Lhx2: implicated via orthology, IEA based on ttx-3 (Cel)
- Cyp2c11: marker, IEP PMID:20595028
- Kmo: marker, IEP PMID:29217494
- Tph1: implicated via orthology, IEA based on TPH1 (Hsa) | marker, IEP PMID:24495952
- Bax: marker, IEP PMID:21308783
- Brsk1: implicated via orthology, IEA based on sad-1 (Cel)
- Calhm2: implicated via orthology, IEA based on Calhm2 (Mmu)
- Ndufb7: marker, IEP PMID:22311638
- Rbfox1: implicated via orthology, IEA based on fox-1 (Cel)
- Chrm2: marker, IEP PMID:20830301
- Prl2a1: marker via orthology, IEA based on PRL (Hsa)
- Cyp2d1: marker, IEP PMID:20595028
- Slc6a4: implicated via orthology, IEA based on SLC6A4 (Hsa); IEA based on SLC6A4 (Hsa), SerT (Dme) | implicated, IMP PMID:18295409; IMP (Slc6a4<m1Hubr>) PMID:18295409
- L1cam: marker, IEP PMID:20018220
- Gria2: implicated via orthology, IEA based on glr-1 (Cel)
- Panx1: implicated via orthology, IEA based on PANX1 (Hsa)
- Oxtr: implicated via orthology, IEA based on OXTR (Hsa)
- Prl7a4: marker via orthology, IEA based on PRL (Hsa)
- Tbx2: implicated via orthology, IEA based on tbx-2 (Cel)
- Gsk3b: marker, IEP PMID:19815943
- S100b: marker, IEP PMID:21843601
- Prl2b1: marker via orthology, IEA based on PRL (Hsa)
- Ppp1r1b: implicated, IDA PMID:27457507
- Nr3c1: marker, IEP PMID:21837980; IEP PMID:27221032; IEP PMID:32982244 | implicated, IMP (Nr3c1<em1Jhrmn>) PMID:31329100; IMP PMID:31329100 | implicated via orthology, IEA based on nr3c1 (Dre)
- Htr1a: implicated via orthology, IEA based on HTR1A (Hsa)
- Pde4a: implicated via orthology, IEA based on pde-4 (Cel)
- Cplx1: implicated via orthology, IEA based on cpx-1 (Cel)
- Creb1: marker, IEP PMID:26762379 | implicated, IDA PMID:31257291
- Pdpk1: implicated via orthology, IEA based on pdk-1 (Cel)
- Gria3: implicated via orthology, IEA based on glr-1 (Cel)
- Prl: marker via orthology, IEA based on PRL (Hsa)
- Slc35d1: implicated via orthology, IEA based on sqv-7 (Cel)
- Cyp3a23-3a1: marker, IEP PMID:20595028
- Pde4b: implicated via orthology, IEA based on pde-4 (Cel)
- Gnb3: implicated via orthology, IEA based on GNB3 (Hsa)
- Grik3: implicated via orthology, IEA based on glr-1 (Cel)
- Slc5a7: implicated via orthology, IEA based on SLC5A7 (Hsa)
- Ngfr: implicated via orthology, IEA based on NGFR (Hsa)
- Nos1: implicated, IDA PMID:20571741
- Cyp1a2: marker, IEP PMID:20595028
- S100a10: implicated, IDA PMID:21682946 | marker, IEP PMID:21682946
- Uqcrb: marker, IEP PMID:22311638
- Gata2: implicated via orthology, IEA based on GATA2 (Hsa)
- Oprk1: implicated via orthology, IEA based on OPRK1 (Hsa)
- Crhr1 (corticotropin releasing hormone receptor 1): marker, IEP PMID:20860876
- Prl8a5: marker via orthology, IEA based on PRL (Hsa)
- Pde4c: implicated via orthology, IEA based on pde-4 (Cel)
- Chrnb3 (cholinergic receptor nicotinic beta 3 subunit): implicated via orthology, IEA based on CHRNB3 (Hsa) | marker, IEP PMID:28420875
- Mir382: marker, IEP PMID:32982244
- Lhx9: implicated via orthology, IEA based on ttx-3 (Cel)
- Bcl2l1: marker, IEP PMID:21308783
- Htr3b: implicated via orthology, IEA based on HTR3B (Hsa)
- Bdnf: marker, IEP PMID:22097208; IEP PMID:20920483; IEP PMID:24128869; 4 more | marker via orthology, IEA based on BDNF (Hsa) | implicated, IDA PMID:32682983
- Chrna3 (cholinergic receptor nicotinic alpha 3 subunit): marker, IEP PMID:28420875
- Hipk3: implicated via orthology, IEA based on hpk-1 (Cel)
- Sncg: marker, IEP PMID:18800064
- Npy1r: implicated, IDA PMID:21803058; IMP PMID:17265460; IDA PMID:19623606
- Chrnb4: marker, IEP PMID:28420875
- Prl3b1: marker via orthology, IEA based on PRL (Hsa)
- Igsf9b: implicated via orthology, IEA based on igcm-2 (Cel)
- Lhx6 (LIM homeobox 6): implicated via orthology, IEA based on lim-4 (Cel)
- Drd5: implicated via orthology, IEA based on Dop1R1 (Dme)
- Nppc: implicated via orthology, IEA based on NPPC (Hsa)
- Stk33: implicated via orthology, IEA based on STK33 (Hsa)
- Gabrb1: implicated via orthology, IEA based on GABRB1 (Hsa)
- Becn1: marker via orthology, IEA based on BECN1 (Hsa)
- Pde4d: implicated, IMP PMID:22487514 | implicated via orthology, IEA based on pde-4 (Cel)
- Serpine1: implicated, IDA PMID:26286041
- Esr2: implicated, IDA PMID:24128867
- Prl7c1: marker via orthology, IEA based on PRL (Hsa)
- Il1b (interleukin 1 beta): marker, IEP PMID:15000880 | marker via orthology, IEA based on IL1B (Hsa)
- Prep: marker, IEP PMID:17415460
- Grik1 (glutamate ionotropic receptor kainate type subunit 1): implicated via orthology, IEA based on glr-1 (Cel)
- Fos: marker, IEP PMID:34431619
- Cdk5: implicated, IDA PMID:21682945
- Prl3d4: marker via orthology, IEA based on PRL (Hsa)
- Fosb: marker via orthology, IEA based on FOSB (Hsa)
- Nqo1: marker, IEP PMID:28763303
- Grik2: implicated via orthology, IEA based on glr-1 (Cel)
- Rbfox3: implicated via orthology, IEA based on fox-1 (Cel)
- Gpm6a: implicated via orthology, IEA based on nmgp-1 (Cel)
- Il6r: marker, IEP PMID:23589140
- Prl7a1l-ps1 (prolactin family 7, subfamily a, member 1 like, pseudogene): marker via orthology, IEA based on PRL (Hsa)
- Galnt10: implicated via orthology, IEA based on gly-10 (Cel)
- Ntrk2: marker, IEP PMID:22097208; IEP PMID:31601968; IEP PMID:31660632; 1 more | implicated, IMP PMID:32682983; IMP PMID:33248184
- Galntl6: implicated via orthology, IEA based on gly-10 (Cel)
- Neo1: implicated via orthology, IEA based on unc-40 (Cel)
- Cyp2b1 (cytochrome P450, family 2, subfamily b, polypeptide 1): marker, IEP PMID:20595028
- Cplx3: implicated via orthology, IEA based on cpx-1 (Cel)
- Avpr1b: implicated, IMP PMID:24654684 | implicated via orthology, IEA based on AVPR1B (Hsa)
- Hdac5: marker, IEP PMID:24495952
- Gabra5: implicated via orthology, IEA based on GABRA5 (Hsa)
- Drd2: implicated via orthology, IEA based on DRD2 (Hsa) | marker, IEP PMID:21596067
- Gpm6b: implicated via orthology, IEA based on nmgp-1 (Cel)
- Cplx4: implicated via orthology, IEA based on cpx-1 (Cel)
- Mapk1: marker via orthology, IEA based on MAPK1 (Hsa)
- Igsf9: implicated via orthology, IEA based on igcm-2 (Cel)
- Crhbp: marker, IEP PMID:19631474 | implicated via orthology, IEA based on CRHBP (Hsa)
- Jun: marker, IEP PMID:10719210
- Fadd (Fas associated via death domain): marker, IEP PMID:30138765
- Cat: marker via orthology, IEA based on CAT (Hsa)
- Prl7a3: marker via orthology, IEA based on PRL (Hsa)
- Gpx1: implicated via orthology, IEA based on GPX1 (Hsa)
- Dbh: marker, IEP PMID:19120095
- Adra2a: implicated, IMP PMID:20047711
- Oprm1: implicated via orthology, IEA based on OPRM1 (Hsa)
- Trem1: marker, IEP PMID:32009956
- Th (tyrosine hydroxylase): marker, IEP PMID:24495952
- Igf1: marker via orthology, IEA based on IGF1 (Hsa)
- Crhr2: marker, IEP PMID:20860876
- Il1rn: implicated via orthology, IEA based on IL1RN (Hsa)
- Prl2c1: marker via orthology, IEA based on PRL (Hsa)
- Pla2g2a: marker via orthology, IEA based on PLA2G2A (Hsa)
- Htr2a: marker, IEP PMID:18239281 | implicated, IDA PMID:30628811
- Rgs7: implicated via orthology, IEA based on egl-10 (Cel)
- Tbx3: implicated via orthology, IEA based on tbx-2 (Cel)
- Tph2: marker, IEP PMID:29625215; IEP PMID:36842645
- Cplx2: implicated via orthology, IEA based on cpx-1 (Cel)
- Nts: implicated via orthology, IEA based on NTS (Hsa)
- Crp (C-reactive protein): marker via orthology, IEA based on CRP (Hsa)
- Pdyn: implicated, IMP PMID:24816773
- Slc6a2 (solute carrier family 6 member 2): marker, IEP PMID:18800064
- Gria4: implicated via orthology, IEA based on glr-1 (Cel)
- Abat: implicated, IMP PMID:21914462
- Drd1: marker, IEP PMID:17558292 | implicated via orthology, IEA based on Dop1R1 (Dme)
- Ncam1: marker, IEP PMID:29217494
- Crh: marker, IEP PMID:20860876
- Slc35d2: implicated via orthology, IEA based on sqv-7 (Cel)
- Plp1: implicated via orthology, IEA based on nmgp-1 (Cel)
- Ren: marker via orthology, IEA based on REN (Hsa)
- Snca: marker, IEP PMID:18800064 | marker via orthology, IEA based on SNCA (Hsa)
- Npy2r: implicated, IMP PMID:21803058
- Npy: implicated, IDA PMID:19623606 | marker, IEP PMID:22406386 | implicated via orthology, IEA based on NPY (Hsa)
- Gpx3 (glutathione peroxidase 3): marker, IEP PMID:33935736
- Prl8a7: marker via orthology, IEA based on PRL (Hsa)
- Il6: marker, IEP PMID:27106565; IEP PMID:23589140 | marker via orthology, IEA based on IL6 (Hsa)
- Nos1ap: implicated, IDA PMID:19587612
- Rnf103: implicated, IDA PMID:11071867
- Ngf: marker, IEP PMID:19129380
- Chat: implicated, IMP PMID:28420875 | marker, IEP PMID:28420875
- Rbfox2: implicated via orthology, IEA based on fox-1 (Cel)
- Atp5pd: implicated, IDA PMID:25641667
- Hipk1: implicated via orthology, IEA based on hpk-1 (Cel)
- Lhx8: implicated via orthology, IEA based on lim-4 (Cel)
- Dcc: implicated via orthology, IEA based on unc-40 (Cel)
- Nefl: marker, IEP PMID:17683840
- Gdnf: implicated via orthology, IEA based on GDNF (Hsa)
- Xirp2: implicated via orthology, IEA based on XIRP2 (Hsa)

Shown not to apply (1):
- Cdk5r1 (cyclin-dependent kinase 5 regulatory subunit 1): not marker, IEP PMID:21682945

Further genes annotated to more specific terms (45):
Adcy3, Adcy7, Apoa1, Apoa4, Arrb1, Atosb, Ca1, Cadm1, Calm2, Cntnap2, Crtc1, Ctnnd2, Cyp2d2, Cyp2d3, Cyp2d4, Cyp2d5, Dgka, Disc1, Dusp1, Eif4b, Fkbp5, Foxp2, Gabrd, Hap1, Hspa1a,
Hspa1l, Htr1b, Htr2c, Il10, Il3, Il5, Lbp, Marcks, Mc1r, Med12, Morc1, Nrg1, Pclo, Psme1, Psme1-ps1, Pten, Raph1, Syn1, Tent5a, Tlr7

Disease: depressive disorder
A mood disorder characterized by persistent sadness, emptiness, or irritability and decreased ability to function.
Identifier: DOID:1596
Synonyms: depression; depressive disorders; depressive neuroses; depressive neurosis; depressive syndrome; depressivity
Parent terms: is a mood disorder
Child terms with annotated genes: major depressive disorder (61)
